RQC-trigger complex
Sus scrofa, Gene Ontology annotations

A ribosome disassembly complex which dissociates stalled ribsome subunits as part of the ribosome quality control pathway. RQT complex is composed of a RNA helicase-family protein yeast Rqt2 (human ASCC3), a ubiquitin-binding protein yeast Rqt3, (human ASCC2), and Rqt4 (human TRIP4). The human complex has an additional component protein ASCC1 and can act as a transcriptional coactivator by interacting with transcription factors such as NF-kappa B.

Identifier: GO:0180022
Synonyms: activating signal cointegrator 1 complex; ASC-1 complex; RQT complex
Parent terms: is a protein-containing complex
Aspect: cellular component
Evidence codes: IBA biological aspect of ancestor; IEA electronic annotation

Genes annotated directly (3):
- ASCC2 (activating signal cointegrator 1 complex subunit 2): part of, IEA
- TRIP4 (thyroid hormone receptor interactor 4): part of, IEA; IBA
- ASCC3 (activating signal cointegrator 1 complex subunit 3): part of, IEA
